# Kinome_108

Organism: Homo sapiens
Source: DSigDB
Evidence: kinase inhibitor profiling, Roche panel

Targets (6):
- CDC7 (cell division cycle 7): Ki 1.0 nM
- MAP4K2 (mitogen-activated protein kinase kinase kinase kinase 2): Ki 7.94328 nM
- MAP4K4 (mitogen-activated protein kinase kinase kinase kinase 4): Ki 12.5893 nM
- MINK1 (misshapen like kinase 1): Ki 3.98107 nM
- PKN2 (protein kinase N2): Ki 12.5893 nM
- ROCK2 (Rho associated coiled-coil containing protein kinase 2): Ki 12.5893 nM
